reproductive structure development
Macaca mulatta, Gene Ontology annotations

The reproductive developmental process whose specific outcome is the progression of somatic structures that will be used in the process of creating new individuals from one or more parents, from their formation to the mature structures.

Identifier: GO:0048608
Parent terms: is a developmental process involved in reproduction; is a anatomical structure development; part of reproductive system development
Child terms with annotated genes: gonad development (80); prostate gland development (4); genitalia development (14); uterus development (7); oviduct development (2); cervix development (1); seminiferous tubule development (2)
Aspect: biological process
Evidence codes: IEA electronic annotation

Genes annotated directly (1):
- U2AF1L4 (U2 small nuclear RNA auxiliary factor 1 like 4): involved in, IEA

Further genes annotated to more specific terms (94):
A0A1D5QP04, A0A5F7ZIX6, ACE, ADAM1, ADAM18, ADAM2, ADAM20, ADAM21, ADAM29, ADAM30, ADGRG1, AKAP8, AMH, AR, BMPR1B, C18H18orf63, CCDC182, CEBPB, CGB8, CHD7, COL9A3, CRIP1, CYP19A1, DNAAF11, EIF2B2,
EIF2B4, EIF2B5, FGF8, FGF9, FOXF2, FOXL2, FSHB, FSHR, GATA1, GATA3, GATA4, GATA6, GJA1, HYAL3, ING2, INHBA, IRX5, KIT, KITLG, LHB, LHCGR, LHX1, LOC114674119, LOC114679594, LOC709999,
LOC711440, LOC713573, LOC713632, LRP2, LSM14B, NEUROG1, NIPBL, NKX3-1, NPPC, NPR2, NR0B1, NR2F2, NR5A1, NRIP1, NUP107, PKD1, PSAP, PTPN11, QSOX2, RARA, RBP4, REN, SALL1, SIX4, SLIT2,
SLIT3, SOD1, SOX9, SRD5A1, SRD5A2, STRA6, TBX3, TEX19, TFAP2C, TGFB2, TIFAB, TNFAIP6, WNT2B, WNT4, WNT5A, WNT7A, WT1, ZFP42, ZNF830
